microRNA: gga-miR-12218-5p
Species: Gallus gallus
Database: miRDB v6.0
Method: targets predicted by MirTarget, scored from 50 to 100; a score above 80 is most likely real

Predicted targets, score 80 to 90 (44):
- ACAP3 (ArfGAP with coiled-coil, ankyrin repeat and PH domains 3)
- ALG12 (ALG12, alpha-1,6-mannosyltransferase)
- ART1E (ADP-ribosyltransferase 1E)
- ATP2A3 (ATPase sarcoplasmic/endoplasmic reticulum Ca2+ transporting 3)
- CALHM4 (calcium homeostasis modulator family member 4)
- CKAP4 (cytoskeleton associated protein 4)
- CORO1C (coronin 1C)
- DCK (deoxycytidine kinase)
- DLG2 (discs large MAGUK scaffold protein 2)
- DOC2B (double C2 domain beta)
- EDC3 (enhancer of mRNA decapping 3)
- ELP6 (elongator acetyltransferase complex subunit 6)
- ERH (ERH mRNA splicing and mitosis factor)
- FOXN1 (forkhead box N1)
- GALNT16 (polypeptide N-acetylgalactosaminyltransferase 16)
- GRM2 (glutamate metabotropic receptor 2)
- HSPA12A (heat shock protein family A (Hsp70) member 12A)
- KDM2B (lysine demethylase 2B)
- KLF3 (Kruppel-like factor 3 (basic))
- LARP1 (La ribonucleoprotein domain family member 1)
- LOC101751279 (keratin-associated protein 10-4-like)
- LOC770890 (lipase member M-like)
- MANSC4 (MANSC domain containing 4)
- MKRN2 (makorin ring finger protein 2)
- MPPED1 (metallophosphoesterase domain containing 1)
- NCOA5 (nuclear receptor coactivator 5)
- NCOR1 (nuclear receptor corepressor 1)
- NDST1 (N-deacetylase and N-sulfotransferase 1)
- NMUR1 (neuromedin U receptor 1)
- PPM1H (protein phosphatase, Mg2+/Mn2+ dependent 1H)
- PTGES3 (prostaglandin E synthase 3)
- QSOX2 (quiescin sulfhydryl oxidase 2)
- RIMS2 (regulating synaptic membrane exocytosis 2)
- SLC37A4 (solute carrier family 37 member 4)
- SNCA (synuclein alpha)
- SS18L1 (SS18L1, nBAF chromatin remodeling complex subunit)
- ST8SIA3L (ST8 alpha-N-acetyl-neuraminide alpha-2,8-sialyltransferase 3 like)
- TBC1D12 (TBC1 domain family member 12)
- TBC1D20 (TBC1 domain family member 20)
- TMEM207 (transmembrane protein 207)
- TMEM38A (transmembrane protein 38A)
- TNFAIP8L1 (TNF alpha induced protein 8 like 1)
- UCN3 (urocortin 3)
- ZRANB1 (zinc finger RANBP2-type containing 1)

Predicted targets, score 90 to 100 (10):
LOC107049127, ABI1, WAPL, LRP1B, LOC107051846, LRRTM3, ZNF488, CTDSPL2, EMX1, FAM120C

Transcript models since retired from RefSeq, score 80 or more (24):
XM_015288097, XM_015288442, XM_015292118, XM_015278981, XM_015276399, XM_015292114, XM_015294493, XM_015286013, XM_015286014, XM_422725, XM_015282980, XM_015287772, XM_004949386, XM_015291492, XM_004937558, XM_015282982, XM_015294492, XM_015282981, XM_004947416, XM_015294488, XM_015292227, XM_015291491, XM_004945983, XM_015292115
